ZTTK syndrome
Mus musculus, Alliance of Genome Resources disease annotations

A syndrome characterized by delayed psychomotor development and intellectual disability that has material basis in heterozygous mutation in the SON gene on chromosome 21q22.

Identifier: DOID:0060953
Synonyms: SON-RELATED CONDITION; Zhu-Tokita-Takenouchi-Kim syndrome; ZTTK MULTIPLE CONGENITAL ANOMALIES-MENTAL RETARDATION SYNDROME; ZTTKS
Parent terms: is a autosomal dominant disease; is a intellectual disability; is a syndrome; is a Musculoskeletal Abnormalities; is a Multiple Abnormalities; is a Psychomotor Disorders
Evidence codes: IEA electronic annotation; TAS traceable author statement

Associated genes (1):
- Son (Son DNA binding protein): implicated, TAS (Son<em1.1Bcgen>) PMID:38290089 | implicated via orthology, IEA based on SON (Hsa)
